Organism: Drosophila melanogaster
Source: Gene Ontology annotations
Aspect: biological process
Evidence codes: IBA biological aspect of ancestor; IEA electronic annotation; IGI genetic interaction; IMP mutant phenotype; ISS sequence or structural similarity; NAS non-traceable author statement; TAS traceable author statement

Genes annotated directly (41):
- noc (no ocelli): involved in, IMP PMID:8289824
- ey (eyeless): involved in, IMP PMID:11153010; IBA
- Dr (Drop): involved in, TAS PMID:15221856; IMP PMID:16929521
- oc (ocelliless): involved in, NAS PMID:15266339; IMP PMID:9521908
- ind (intermediate neuroblasts defective): involved in, TAS PMID:15221856; IBA
- pros (prospero): involved in, IMP PMID:16774999
- D (Dichaete): involved in, IMP PMID:10753518; IBA
- CG11035 (uncharacterized protein): involved in, ISS
- ato (atonal): involved in, IMP PMID:10774724
- disco (disconnected): involved in, IMP PMID:11264660
- wor (worniu): involved in, IMP PMID:15366015
- cbc (crowded by cid): involved in, IEA
- tgo (tango): involved in, IMP PMID:16439478
- Rrp40 (Ribosomal RNA processing 40): involved in, IMP PMID:32645003
- vn (vein): involved in, IMP PMID:12646129
- chic (chickadee): involved in, IGI with cib PMID:11030623; IMP PMID:15964283
- shg (shotgun): involved in, IMP PMID:12716940
- Apc (APC-like): involved in, IGI with Apc2 PMID:12297097
- Apc2 (Adenomatous polyposis coli 2): involved in, IGI with Apc PMID:12297097
- bsh (brain-specific homeobox): involved in, IMP PMID:8101170
- ems (empty spiracles): involved in, IMP PMID:10640700; NAS PMID:15266339; IMP PMID:17314131
- ash2 (absent, small, or homeotic discs 2): involved in, TAS PMID:12626737
- vvl (ventral veins lacking): involved in, IMP PMID:16326080; IEA
- Fmr1 (Fragile X messenger ribonucleoprotein 1): involved in, IMP PMID:15964283
- bwa: involved in, IMP PMID:10623899
- fdl (fused lobes): involved in, IMP PMID:10623899
- Dmtn (Dementin): involved in, IMP PMID:23409049
- l(3)neo38 (lethal (3) neo38): involved in, IMP PMID:33171098
- lab (labial): involved in, IGI with vvl PMID:16326080; IMP PMID:9521896
- brat: involved in, IMP PMID:16774999
- vnd (ventral nervous system defective): involved in, IMP PMID:17038518
- Git (G protein-coupled receptor kinase interacting ArfGAP): involved in, IMP PMID:25792865; IEA; IBA
- eas (easily shocked): involved in, IMP PMID:10623899
- unpg (unplugged): involved in, IMP PMID:12702651
- hth (homothorax): involved in, IMP PMID:11180834; IBA
- Invadolysin (invadolysin): involved in, IMP PMID:15557119
- sim (single-minded): involved in, IMP PMID:12646129; IMP PMID:16439478
- bchs (blue cheese): involved in, IMP PMID:21668958
- rho (rhomboid): involved in, IMP PMID:12646129
- cib (ciboulot): involved in, IMP PMID:10623899; IMP PMID:11030623
- exd (extradenticle): involved in, IMP PMID:11180834

Genes annotated directly: involved in, IBA (10):
E5, eyg, lms, Sox14, Sox21a, Sox21b, SoxN, sv, toe, toy

Shown not to apply (1):
- bwa : involved in, IMP PMID:21148295

Further genes annotated to more specific terms (76):
ab, Actbeta, Appl, asp, babo, bsk, bun, cas, ccb, ced-6, CG17739, chinmo, CkIIbeta, DAAM, Dab, dac, dati, Dg, Dhc64C, Dll, drl, drosha, Dscam1, ebo, ecd,
EcR, enok, Eph, Ephrin, Fas2, Frl, ftz-f1, Hr51, Lis-1, lncRNA:CR32730, lncRNA:let7C, LpR1, LpR2, mbm, mbt, Mcm3, MCPH1, Mgat1, mir-279, mir-317, mir-let7, mud, myo, Nipped-B, Nrg,
orion, pasha, PsGEF, Ptpmeg, rg, RhoGAPp190, robl, robo2, robo3, Sema5c, shot, SMC1, Smox, Src64B, ssh, stan, Tao, tap, Ten-a, tll, trio, tsr, twf, Uba1, usp,
vap

GO term: brain development
The process whose specific outcome is the progression of the brain over time, from its formation to the mature structure. Brain development begins with patterning events in the neural tube and ends with the mature structure that is the center of thought and emotion. The brain is responsible for the coordination and control of bodily activities and the interpretation of information from the senses (sight, hearing, smell, etc.).
Identifier: GO:0007420
Parent terms: is a animal organ development; part of central nervous system development; part of head development
Child terms with annotated genes: mushroom body development (74); brain segmentation (5); central complex development (10); brain morphogenesis (7)
